microRNA set: adenosine receptor binding (GO:0031685)
Species: Homo sapiens
Database: miEAA, GO Annotations indirect mature

microRNAs (45):
- hsa-miR-1251-3p
- hsa-miR-1273h-5p
- hsa-miR-148a-3p
- hsa-miR-149-3p
- hsa-miR-1825
- hsa-miR-302c-3p
- hsa-miR-30b-3p
- hsa-miR-30c-1-3p
- hsa-miR-30c-2-3p
- hsa-miR-3122
- hsa-miR-3190-5p
- hsa-miR-3606-5p
- hsa-miR-3622a-5p
- hsa-miR-3675-3p
- hsa-miR-3689a-3p
- hsa-miR-3689b-3p
- hsa-miR-3689c
- hsa-miR-377-5p
- hsa-miR-3913-5p
- hsa-miR-3926
- hsa-miR-450a-1-3p
- hsa-miR-4537
- hsa-miR-455-3p
- hsa-miR-4684-5p
- hsa-miR-4728-5p
- hsa-miR-4786-5p
- hsa-miR-4793-3p
- hsa-miR-520f-3p
- hsa-miR-548s
- hsa-miR-6086
- hsa-miR-6089
- hsa-miR-6499-3p
- hsa-miR-6513-5p
- hsa-miR-6516-5p
- hsa-miR-6771-3p
- hsa-miR-6779-5p
- hsa-miR-6780a-5p
- hsa-miR-6785-5p
- hsa-miR-6788-5p
- hsa-miR-6799-5p
- hsa-miR-6849-3p
- hsa-miR-6883-5p
- hsa-miR-7106-5p
- hsa-miR-7703
- hsa-miR-887-5p
